Hereditary Hyperexplexia
Homo sapiens, Harmonizome dataset DisGeNET Gene-Disease Associations

Link: https://www.disgenet.org/browser/0/1/0/C1835614
Set type: disease
Association: gene-disease associations curated from genetic association studies
Measurement: genetic association by data aggregation from genome-wide association and other genetic association studies

Genes (7):
ATAD1 PRNP GLRA1 GPHN SLC6A5 CSF1R GLRB
